Set: CJM
Species: Homo sapiens
Database: Enrichr library DepMap CRISPR GeneDependency CellLines 2023
Set type: genes whose CRISPR knockout reduces the fitness of a cancer cell line
Resource: https://depmap.org/

Genes (363):
AARS2, ABHD15, ACD, ACSL3, ADAT2, ADAT3, ADH5, AIFM1, AK2, AKAP8L, ANAPC13, ANKRD49, ANKRD52, APH1A, ARF1, ARID2, ARPC2, ASCC3, ATF7, ATP23, ATXN10, AURKAIP1, BRAP, BRCA2, BRD1,
BRD2, C18ORF21, C1D, C9orf78, CA5A, CACNB3, CAD, CAND1, CASC3, CCDC137, CCDC142, CCDC51, CCDC6, CCDC93, CCNF, CCP110, CD276, CDC42EP2, CDK5RAP3, CEP152, CEP55, CHTF8, CILP2, CIT, CKAP2L,
CNIH4, CNOT2, CNOT9, COA3, COA5, COASY, COG4, COQ2, COX5B, COX6C, CPAMD8, CROCC, CTC1, CTDNEP1, CTRB2, CTXN1, DDA1, DDX1, DDX19A, DDX28, DGCR6, DIDO1, DLX4, DMKN, DNAJB6,
DNAJC2, DNLZ, DOCK6, DPH1, DPY30, DRAP1, DUOX2, DUXA, EAF1, EARS2, EEFSEC, EFR3A, EHBP1L1, EHMT2, EIF3L, EIF5B, ELAVL1, ELOF1, EMC1, EMC4, ENO1, EPOP, ERAL1, EXOC8, FAM162B,
FAM171A2, FAM50A, FARS2, FBXO42, FIS1, FLII, FURIN, FZD5, GADD45GIP1, GATB, GET1, GFM2, GJD3, GLMN, GOLGA6B, GON4L, GPI, GSDMA, H2AC7, H2AC8, H3C1, H3C4, H3C7, HECTD1, HIKESHI,
HJV, HNRNPA1, HNRNPA1L2, HNRNPUL2, HRAS, HSD17B10, HSPA13, HSPA14, ICE2, IDH3A, IGF1R, IL36A, ILK, IMPDH2, INTS14, INTS15, ITGB5, JTB, KAT2A, KAT7, KATNB1, KCNJ9, KDM8, KLF17, KMT5B,
KRTAP4-9, KRTAP9-6, LARS2, LCMT1, LGALS9, LLPH, MARK2, MEAF6, MED10, MED19, MED24, MED25, METTL1, MIOS, MIPEP, MORF4L1, MRE11, MRPL14, MRPL16, MRPL17, MRPL18, MRPL19, MRPL2, MRPL20, MRPL24,
MRPL44, MRPL46, MRPL47, MRPL48, MRPL50, MRPL51, MRPL54, MRPL9, MRPS15, MRPS17, MRPS25, MRPS26, MRPS27, MRPS35, MRPS6, MRPS7, MRPS9, MT1G, MTIF2, MYBL2, NAA30, NARS2, NASP, NCKAP1, NDE1,
NFATC2IP, NISCH, NME6, NPEPPS, NR2C2AP, NSMCE2, NSMCE4A, NSUN4, NUP35, NUP58, ODR4, OR10A4, OR4C46, OST4, PARN, PARS2, PCNX3, PDCD5, PDCD6IP, PDPR, PEX14, PEX6, PGLS, PIK3CA, PITRM1,
PMM2, PMVK, PNISR, POLG2, POLR1G, POM121, POT1, PPME1, PPP2R2A, PPP6C, PPY, PRCC, PRORP, PRPF39, PSTK, PTCD1, PTGES3, PTH2, QRSL1, QTRT1, RAB10, RAB6A, RARS2, RB1CC1, RBM33,
RCOR2, RELA, REV3L, RFC1, RGP1, RHOA, RHOC, RHPN1, RIF1, RNASEH1, RNF40, RPIA, RPL22L1, RPP25L, RPUSD4, RRAD, RRAGA, RRP36, RTRAF, RTTN, SAMD4A, SAP130, SEMA3F, SEPHS2, SEPSECS,
SGPP1, SHISAL2A, SLC25A26, SLC25A45, SLC2A1, SLC35B2, SLC39A10, SLC4A7, SLC7A5, SLF1, SLIRP, SLMAP, SMS, SNRNP48, SPOP, SSBP1, STARD7, STN1, STRIP1, STX4, STXBP3, SUCLA2, SUCO, TACC3, TADA1,
TADA2A, TADA2B, TADA3, TAF13, TAF1D, TAF5L, TAF6L, TAFAZZIN, TAPT1, TCERG1, TEAD1, TEFM, TEKT4, TEN1, TFB1M, TIAL1, TLN1, TMEM167A, TNPO1, TP53BP1, TP63, TPRKB, TRAF2, TRMT6, TRNP1,
TRUB2, TSC22D2, TSEN34, TSLIG3B, TUBB4B, TUBD1, TUBE1, TUFM, TWNK, UBA5, UBE2S, UBIAD1, UFL1, UMPS, UNC50, USF2, USP18, VDAC2, VPS45, VPS52, VPS53, VPS54, WAPL, WARS2, WDR4,
WDR59, WWTR1, XAGE3, XRCC2, YEATS2, YJEFN3, ZC3H4, ZNF181, ZNF217, ZNF428, ZNF593, ZNF706, ZRANB2
